Organism: Mus musculus
Source: Enrichr library Allen Brain Atlas
Set type: genes expressed above or below the brain average in a brain structure
Resource: http://www.brain-map.org/

Up-regulated or higher (301):
Npas2, Ccdc157, Foxj1, Ascl1, H2ac4, Scgb3a2, Trpm3, Gad1, Wfs1, Styxl2, Psma8, Sox4, C11ORF91, Tifa, Crhr2, Pgls, Cd274, Magel2, Kcnip2, Cdh8, Ppp1r42, Trpc4, Steap1, Cdhr4, Sst,
Lzts1, S1pr1, Slc12a1, Prc1, Sema5a, C2ORF40, Fut7, Gprc5a, Entpd8, Ephx2, Dynlrb2, Zfp521, Bmp2k, Pdyn, Gfra1, Cpne5, Trhde, Fgfbp1, Zbtb20, Lypd1, Trp53, Aspm, Scn3a, Pgap1, Dnali1,
Clec5a, C1ORF115, Csn2, Slc22a2, Kcng3, Tpd52l1, Hoxb8, Gldc, Drd2, Syt6, Fem1c, Lratd1, Idh2, Parp4, Dock10, Nr0b2, Edn1, Fzd4, Pde9a, Palmd, Wif1, Nmrk2, Lmnb1, Syt4, Chst2,
Ano2, Lrrc36, Lpar5, Mesp1, C2ORF61, Strn, C11ORF96, Grtp1, Gabrg3, Ripor3, Zic2, Chmp1b, Id4, Gpr6, Rarres2, Kcnab1, Col23a1, Gjd4, Stk26, Oprd1, Ric8b, Spock3, Tfpi2, Clic4, C1ORF192,
Uhrf2, Sowaha, Cysltr2, Map3k1, Sh2d6, Rerg, Chn2, Guf1, Ap1m2, Adora2a, Msrb3, Gnai1, Kl, Ccl5, Thrb, Ltk, Gad2, Matn2, Cxcl14, Kcnj2, Folr1, Cacng5, Rnasel, Cacng8, Shisa6,
Dgkb, Rbbp6, Sp8, Gnal, Ets2, Ttll8, ZNF502, Abca9, Ttc21a, Ano1, Tiam2, Naaa, Gpr88, Zic5, Spata13, Mnx1, Dgkg, Uts2, Ecel1, Drd1, Cacna1e, KIAA1211L, Carf, Penk, Cltrn,
C2ORF44, Cuzd1, Col9a3, Myo5b, Xpr1, Ralyl, Rgs20, Tpo, Nts, Gdpd4, ADH1C, Col25a1, Arhgap25, Scn5a, Ing2, Mapk15, Pltp, Pde10a, Thbs4, Dlx6, Diaph1, Rdh5, Syt14, Grk5, Ivns1abp,
Pla2g4f, Phactr2, 4933427D14Rik, Iqcg, Zdhhc11, Hydin, Tbk1, Cacna2d2, Htr1a, Frmpd2, Hunk, Tm4sf20, Cldn2, Csn3, Gabpa, Eci1, Adcy5, Saxo4, Cotl1, Odad1, Dlx2, Dek, Unc79, F5, Postn,
Crym, Col15a1, Tmem131l, Sulf2, Ak7, Slc8a1, Lpar6, Reg4, Polk, Apold1, Sox2, Whrn, Serinc5, Ltbp1, Zdbf2, Rgs2, Aqp8, Prkcd, Vwde, Atxn1, Abcc6, Eml3, Zic1, Rrm2, Tspan15,
Tprkb, Prkca, Srd5a2, Gprin3, Dgat2, Il18rap, Ccnd2, Mc3r, Plb1, Lrit1, Ccnyl1, Nxph2, Tcf12, Mfge8, Mfap3, Slc10a2, Cemip2, Bhlhb9, C20ORF96, STRA13, Glt6d1, Dock4, Gal3st2, Slc32a1, Bcl11b,
Glp1r, Efs, Eno4, Ripor2, MGC50722, Myo10, Ezr, Zdhhc7, Vwa3a, Pus3, Cpne8, Nab1, Rhpn1, Clhc1, Dnaaf4, Cib1, Rasd2, Musk, Gdpd2, Pnoc, Galnt13, Slc37a1, Spata18, Plekha7, Arpc5,
Gpc3, Mzf1, C1qtnf3, Tceanc, Spg21, Slc35f1, Ptpdc1, Rgs9, Dtl, Tnfsf15, Chst10, Eri1, Man1a, Atp2b4, Rarb, Odad2, Ptn, Dlx1, Necab2, Traip, Fam3b, Prlr, Cxcl5, Smurf2, Alpl,
Pex7

Down-regulated or lower (300):
Aaas, Aars1, Abhd11, Adgrg2, Adgrg3, Adpgk, Aen, Alkbh2, Alkbh5, Allc, Ankib1, Ankrd33, Ankrd9, Ap1m1, Ap4b1, Apba1, Arhgap24, Arhgdig, Arl4c, Arl6ip4, Asb13, Atmin, Bcat2, Bcl7b, Bend6,
Bfar, Blmh, C16ORF92, C1ORF116, C1ORF159, C1ORF216, C1ORF233, C2ORF42, C3ORF38, C9ORF156, Cables2, Carmil2, Cavin2, Cbr1, Ccdc102a, Ccdc127, Ccdc22, Ccdc8, Ccdc82, Cckar, Cct8, Cdk2ap1, Cdkn2d, Chrna7, Ciao1,
Ciapin1, Cited1, Clasp1, Cmtm4, Cpne1, Crebl2, Crybb1, Crybb2, Csk, Csnk1g2, Csrnp1, Cytl1, Dcdc2a, Ddi2, Ddx56, Dennd4b, Denr, Dexi, Dffa, Dgcr2, Dhcr7, Dnlz, Dpf2, Dqx1, Dram2,
Dscam, Dus1l, Edf1, Efhd2, Ei24, EIF2S3, Eif3f, Epm2a, Erbb2, Fads3, Fam168b, Fam199x, Fam89b, Fasn, Fat1, Fbxo2, Flt3, Foxj3, Frmpd1, Fzd9, Gal3st4, Galnt11, Gas2, Gbf1, Gcgr,
Gfi1b, Ggct, Ghsr, Gjd2, Gle1, Glis2, Gnaz, Gng3, Gpr68, Gps2, Guca1b, Haus8, Hax1, Hdhd2, Hes3, Hgsnat, Hlcs, Hmox2, Hps3, Hps6, Ide, Idi1, Ido1, Ikbkb, Inpp5e,
Irf9, Kcnc4, Kcnn1, KIAA0895, Kif26b, Kif3c, Kif7, Klc2, L2hgdh, Lamtor2, Lig1, Lig3, Lman2, Lrrc49, Lrrn4cl, Lrwd1, Ltbp3, Lypla2, Lysmd2, M6pr, Mafg, Mapk9, Marchf2, Marchf8, Mastl,
Mettl6, Mgarp, Mmaa, Moap1, Mob2, Mrpl39, Mrpl51, Mrps18b, Mrps27, Mrps35, Mtf1, Mul1, Myo1c, Mypn, Naa10, Ndufb3, Nfkbie, Nit2, Nkain1, Nkrf, Nmur1, Nop53, Nr1i3, Nsun5, Nudt9,
Numa1, Nxph4, Obscn, Pakap, Pam16, Paqr7, Pars2, Pcdhb16, Pctp, Pdk3, Pfdn2, Pir, Pklr, Plk1, Plscr3, Pmm1, Pno1, Pnpla7, Poglut1, Pole3, Polrmt, Ppcs, Ppp4r1, Prmt7, Prpf8,
Prrg2, Rab9b, Rabep2, Rabgef1, Rap1gap2, Rara, Rassf5, Rbks, Rbm38, Rbm8a, Rgs19, Rigi, Rnaseh2a, Rnd1, Rnf170, Romo1, Rps6ka6, Rrp12, Rsrc1, Rtn2, Sack1h, Sall2, Samm50, Scel, Scn4a,
Sdhd, Sdr39u1, Sdsl, Sec11c, Sec24b, Sgpp2, Sh2d3c, Siglece, Sirt3, Slbp, Slc25a33, Slc35h1, Slc9a8, Slco4a1, Smcr8, Smyd2, Snap91, Snf8, Snrk, Sord, Sox21, Spire2, Spryd4, Sstr3, Stat1,
Stk35, Stxbp1, Tas2r139, Tbc1d10b, Tbxas1, Tcerg1, Terf2ip, Tfb1m, Tgfb3, Timm8a1, Tmem134, Tmem147, Tmem184c, Tmem97, Tmprss4, Tnfrsf12a, Traf3ip3, Trip4, Tsen2, Ttbk1, Ttc33, Ttc4, Ttll7, Txndc15, Uba3,
Ubash3b, Ublcp1, Ubr4, Ubxn8, Usp32, Usp8, Utp11, Vamp1, Vps18, Vwc2, Wnt1, Yars1, Yeats2, Zbp1, Zcchc2, Zfhx4, Zfp106, Zfp202, Zfp512, Zfyve9, Zkscan6, ZNF358, ZNF383, ZNF764, Zzef1

Gene list: Lateral septal complex
